Disease: Aplastic Anemia
Species: Homo sapiens
Database: DisGeNET, all sources
UMLS: C0002874
Class: Disease or Syndrome

Score 0.3 or more (7):
- IFNG (interferon gamma)
- TERT (telomerase reverse transcriptase)
- NBN (nibrin)
- SBDS (SBDS ribosome maturation factor)
- PRF1 (perforin 1)
- CSF3 (colony stimulating factor 3)
- CSF2 (colony stimulating factor 2)

Score 0.1 to 0.3 (21):
- KIT (KIT proto-oncogene, receptor tyrosine kinase)
- PIGA (phosphatidylinositol glycan anchor biosynthesis class A)
- RASA3 (RAS p21 protein activator 3)
- TERC (telomerase RNA component)
- SRP72 (signal recognition particle 72)
- TINF2 (TERF1 interacting nuclear factor 2)
- ELANE (elastase, neutrophil expressed)
- GFI1 (growth factor independent 1 transcriptional repressor)
- HLA-DRB1 (major histocompatibility complex, class II, DR beta 1)
- HOXA11 (homeobox A11)
- RPL5 (ribosomal protein L5)
- SRP54 (signal recognition particle 54)
- TNF (tumor necrosis factor)
- TCIRG1 (T cell immune regulator 1, ATPase H+ transporting V0 subunit a3)
- NOP10 (NOP10 ribonucleoprotein)
- NHP2 (NHP2 ribonucleoprotein)
- ACD (ACD shelterin complex subunit and telomerase recruitment factor)
- EFL1 (elongation factor like GTPase 1)
- PALB2 (partner and localizer of BRCA2)
- DNAJC21 (DnaJ heat shock protein family (Hsp40) member C21)
- DIPK1A (divergent protein kinase domain 1A)

Score below 0.1, mostly text-mined (209):
CD34, GATA2, THPO, RBM45, TP53, CD59, FOXP3, IL6, CDR3, GSTT1, HLA-A, IL10, RPS19, STAT3, CD247, CD55, GSTM1, HLA-B, PDCD1, TGFB1, TBX21, FAS, FASLG, CD48, CEACAM8,
CSF3R, CTLA4, NQO1, DKC1, FCGR3A, FCGR3B, GATA3, GEM, GPI, HLA-DQA1, ID4, CXCL8, IL17A, CXCL10, ITGA2B, KIR3DL1, SH2D1A, MPL, MSN, NRAS, PPARG, STAT4, VEGFA, CXCR4, TNFSF10,
HPGDS, IL23A, IL17D, NLRP2, MYDGF, HAVCR2, ASXL1, IL27, MIR204, ALDH2, APC, AR, SERPINC1, B2M, BCL2, BGLAP, BMP4, BMP6, BRCA2, ZFP36L1, BTK, CA1, RUNX1, CBLB, CD3G,
CD19, CD27, TNFRSF8, CD40LG, CD70, CDKN2A, CDKN2D, TPP1, CCR6, CSF1R, CTAA1, CYP1A1, CYP2B6, CYP2D6, CYP2E1, EGF, ETV6, EZH2, F9, FANCA, FANCD2, FANCG, FGF1, FGF2, FLT1,
FOLH1, GABPA, GATA1, CBLIF, CXCR3, GSTP1, GYPA, GYPB, GYPE, HFE, HLA-DQB1, HOXB4, HP, HES1, ICAM1, IGH, IL1B, IL2, IL3, IL4, IL11, IL15, IL18, ITGB3, KIR3DL2,
KRT7, KTN1, LEP, LEPR, LGALS9, LNPEP, SMAD4, MDM4, NCAM1, NFATC2, NFE2L2, NOS2, PAFAH1B1, SLC26A4, SERPINB6, PMS1, PRTN3, PTGDS, RAG2, REG1A, RMRP, RPL17, S100A8, S100A9, SCT,
CCL2, CCL20, SELP, SELPLG, SMARCA1, SNCA, SPARC, TAL1, TRB, TERF1, TERF2, TFR2, TFRC, TGFBI, THBD, TRAF1, UROD, VDR, WT1, YWHAE, DGKZ, CD164, SPHK1, HACD1, MSC,
SPATA2, GDF11, ECI2, CAP1, SORBS1, KLRK1, SF3B1, BRD4, SH2B1, PTPN22, CD274, ANAPC2, SLC25A37, WT1-AS, SCLY, TET2, QRSL1, HAMP, IL21, BCORL1, NHEJ1, SLCO6A1, PPARGC1B, IL23R, HBFQTL4,
APLF, FOLH1B, GSTK1, MIR126, MIR34A, CCR2, RPL17-C18orf32, KLRC4-KLRK1, H3P13
